PMC8016886-41419 2021 3630 MOESM4 ESM.xlsx-Sheet1-Table S3 Differentially Expressed Genes Identified Between NC And HOXC6-OE HCT116 Cell Lines HOXC6
Homo sapiens, Enrichr library Rummagene transcription factors

Study: PMC8016886
Set type: gene sets mined from supplementary tables of open-access papers
Resource: https://rummagene.com/

Genes (89):
AASDHPPT, AFF1, ANO1, APOLD1, ARHGAP30, BCL2L11, BTBD3, C1QL1, CDH22, CDKN2C, CHD2, CHST14, CPA4, CXCR2, CYP26B1, DDN, DKK1, DNAJB5, DNAL1, DPP8, E2F3, FAM169A, FHL1, FIGNL1, FPR1,
FXYD6, FXYD6P3, GATA2, GLYCTK, GOLGA7B, GPD1L, GPSM3, H2BC5, HEPH, HLA-DRA, HOMER1, HOXC6, HSD17B1, HYPK, INO80B, INPP5D, ITGA2, JRK, LCP1, LIMS1, LPP, MAFF, MAP1B, MOGS, MRTFB,
MTG2, NRP1, NUDT16, PEDS1, PEDS1-UBE2V1, PIK3R1, PIK3R5, PIMREG, PPAN, PPAN-P2RY11, RAB43, RAPH1, RBM12, RNF128, RO60, SCO2, SELL, SEMA3A, SENP3, SLC39A1, SMAD5, STX6, SYDE1, TBC1D5, TGIF2,
TMEM263, TMSB15A, TRPV6, ZBTB38, ZC3H11A, ZC3H11B, ZFHX4, ZNF267, ZNF532, ZNF585A, ZNF585B, ZNF641, ZNF836, ZNF841
